# SNU620 STOMACH

Organism: Homo sapiens
Source: Enrichr library Cancer Cell Line Encyclopedia
Set type: genes highly expressed in a cancer cell line relative to other lines
Resource: https://portals.broadinstitute.org/ccle/home

Genes (184):
FRS3, OLFM4, SLC9A2, HABP2, TLDC2, CEACAM1, SLC28A3, DKK4, ESAM, LGALS4, CIMIP2C, TTC39B, PLA2G10, MYO15B, PIK3C2G, DUSP18, GSTA1, SMIM24, ZNF233, NOS3, SPMIP6, FMO5, WDR35, CRLS1, REPS2,
EPHX2, PLEKHS1, CA9, HSD11B2, SPINK1, PIWIL2, TOMM6, HNF4G, LOC100506496, F5, CYP2C9, POU2AF3, TRAK1, CDH17, ADH1C, CYP2C18, BCL2L15, KLK8, MYH4, REG1A, ARSD, VSIG1, TPPP, PTGER2, PPP1R36,
CA13, COLCA1, CAPN8, CXCL17, NOSTRIN, PGC, LOC100506816, PIP5K1B, C8B, PRR15L, LOC100507283, LOC100289255, XK, GLYCTK, KCNQ1, BTBD16, AGR3, ZNF252P-AS1, C9orf152, CLDN2, UTS2, SP5, SVOPL, LOC731779, LOC113230,
SPATA6L, LAPTM4A, TMPRSS2, LINC00342, SLC26A9, LOC100506075, BPIFB1, LOC641467, ATP6V0A4, SNTN, ATP10B, EPS8L3, PBLD, MRPS10, DAPK2, LYZ, OTC, UBR4, APOBEC1, HDHD3, LOC100505933, NR1I2, SLCO2B1, ST7-AS1, VSIG2,
SLC44A4, LENG9, DHDH, GATA4, TBX4, AADAC, REG4, CA3, IYD, DENND4C, LOC100506351, C20orf202, ADH1A, DIP2C-AS1, BCL2L14, UNC5CL, C2CD4A, ANKS4B, MUC17, PRAP1, KCNE3, TMEM74B, LYSMD4, FOXA3, SULT1B1,
SMPX, TRERF1, POF1B, CCND3, CLDN18, DNAH6, FUT9, PLA2G2A, KIF26A, ABO, PCDHB15, ST7-OT4, RNF183, CAPZA2, CYP4F12, PTPRH, TTPA, ODAM, DEGS2, CTSE, PPARGC1A, FUT2, ASPA, CYP3A5, TRIM24,
C1GALT1, ZG16B, MUC7, C6orf132, TPPP3, DMBT1, BYSL, IFT172, APOBEC2, TRIM15, LINC02905, SLC35E4, ANXA10, SACK1E, TRIM31, TNFRSF11A, RNF43, ANKRD40CL, CEACAM5, ZNF230, TAF8, PRDM16, PPM1N, ZDHHC1, EEPD1,
REG3A, MED20, CCDC170, PCK1, TMC5, THRA, GUCA1B, SLC5A1, LRRC66
